Disease: Ameloblastoma
Species: Homo sapiens
Database: DisGeNET, all sources
UMLS: C0002448
Class: Neoplastic Process

Score 0.3 or more (2):
BRAF SMO

Score 0.1 to 0.3 (1):
- TP53 (tumor protein p53)

Score below 0.1, mostly text-mined (171):
CTNNB1, BCL2, PTCH1, AMBN, HSPG2, MMP2, MMP9, TNFSF11, TP63, CD34, EGFR, EWSR1, GLI1, IL6, MDM2, RPE65, TIMP2, UVRAG, VIM, PDPN, CKAP4, CCND1, CALB2, CD44, CDKN2A,
FGFR2, HRAS, CXCL8, ITGB1, MLH1, MSH2, MT-CO2, NOTCH1, PCNA, MAP2K7, PTGS2, SDC1, SDC2, SHH, SPARC, SS18, ZEB1, WNT1, RECK, MTCO2P12, ACTB, JAG1, NR0B1, AKT1, AMELX,
AMELY, APC, BGN, BMP2, BMP4, DDR1, CASP8, CD68, CDH18, CDK4, CCN2, DAG1, EPHB4, ERBB2, ERBB3, ERBB4, FGF2, FGF3, FGF7, FGF10, FGFR1, FLI1, FOS, MTOR, GGT1,
GPC3, GNAS, GPC1, HGF, HIF1A, TNC, IBSP, IL1A, IL9, ING1, ING2, ISL1, ITGA2, ITGA3, ITGA5, JAG2, KRAS, KRT14, KRT19, RPSA, MKI67, MMP1, MMP14, MYC, NOTCH2,
NOTCH3, NOTCH4, DDR2, TNFRSF11B, PDGFA, PDGFRA, PI3, POU5F1, MAPK1, MAPK3, PSMD7, PTHLH, RAF1, RPS6KB1, S100A9, SOX2, SSX2, STAT3, SYT1, TGFB2, TNF, TNFRSF1A, TP73, TUFT1, VEGFA,
EZR, XRCC1, MOGS, KMT2D, RBM10, AXIN1, AXIN2, TNFRSF25, TNFSF10, TNFRSF11A, TNFRSF10A, ARHGEF2, MSC, FAM30A, BCL2L11, ENAM, RABEPK, CDK2AP2, LANCL1, POSTN, HPSE, SUB1, EBNA1BP2, RPP14, CADM1,
QPCT, BAMBI, SNORA65, LAMTOR2, SF3B6, SUFU, MIB1, ARHGAP24, ING5, MARCHF10, SACK1H, ARMH1, POU5F1P3, POU5F1P4, GGTLC5P, SSX2B, GGTLC3, GGT2P, GGTLC4P, H3P8, H3P28
